Organism: Homo sapiens
Source: Human Phenotype Ontology gene annotations

Genes with this phenotype in their diseases (1):
- TRPV4 (transient receptor potential cation channel subfamily V member 4): metatropic dysplasia (OMIM:156530, 2/2)

Phenotype: Dumbbell-shaped metaphyses
Identifier: HP:0002810
Synonyms: Dumbbell shaped metaphyses; Dumbbell shaped metaphysis; Dumbbell shaped wide portion of long bone
Parent terms: is a Abnormal metaphysis morphology
